PMC7512049 F8
Homo sapiens, Enrichr library PFOCR Pathways 2023

Study: PMC7512049
Set type: genes read from a pathway figure of a published paper
Resource: https://pfocr.wikipathways.org/

Genes (9):
- ACE (angiotensin I converting enzyme)
- BCL2L1 (BCL2 like 1)
- BDKRB2 (bradykinin receptor B2)
- CASP3 (caspase 3)
- EGFR (epidermal growth factor receptor)
- F2 (coagulation factor II, thrombin)
- FPR2 (formyl peptide receptor 2)
- MPO (myeloperoxidase)
- STAT3 (signal transducer and activator of transcription 3)
